BIOCARTA_AHSP_PATHWAY
Homo sapiens, MSigDB C2, Enrichment Map gene sets

Genes (11):
- ALAS1 (5'-aminolevulinate synthase 1)
- FECH (ferrochelatase)
- HMBS (hydroxymethylbilane synthase)
- UROD (uroporphyrinogen decarboxylase)
- HBA2 (hemoglobin subunit alpha 2)
- HBB (hemoglobin subunit beta)
- AHSP (alpha hemoglobin stabilizing protein)
- CPOX (coproporphyrinogen oxidase)
- GATA1 (GATA binding protein 1)
- UROS (uroporphyrinogen III synthase)
- ALAS2 (5'-aminolevulinate synthase 2)
